Organism: Homo sapiens
Source: Rat Genome Database Pathway Ontology annotations
Evidence codes: EXP inferred from experiment

Genes annotated directly: EXP from SMPDB (34):
- AQP1 (aquaporin 1 (Colton blood group))
- AQP2 (aquaporin 2)
- AQP3 (aquaporin 3 (Gill blood group))
- ATP1A1 (ATPase Na+/K+ transporting subunit alpha 1)
- ATP1A2 (ATPase Na+/K+ transporting subunit alpha 2)
- ATP1A3 (ATPase Na+/K+ transporting subunit alpha 3)
- ATP1A4 (ATPase Na+/K+ transporting subunit alpha 4)
- ATP1B1 (ATPase Na+/K+ transporting subunit beta 1)
- ATP1B2 (ATPase Na+/K+ transporting subunit beta 2)
- ATP1B3 (ATPase Na+/K+ transporting subunit beta 3)
- ATP1B4 (ATPase Na+/K+ transporting family member beta 4)
- CLCNKA (chloride voltage-gated channel Ka)
- FXYD2 (FXYD domain containing ion transport regulator 2)
- NR3C2 (nuclear receptor subfamily 3 group C member 2)
- SCNN1A (sodium channel epithelial 1 subunit alpha)
- SCNN1B (sodium channel epithelial 1 subunit beta)
- SCNN1D (sodium channel epithelial 1 subunit delta)
- SCNN1G (sodium channel epithelial 1 subunit gamma)
- SLC12A1 (solute carrier family 12 member 1)
- SLC12A3 (solute carrier family 12 member 3)
- SLC12A6 (solute carrier family 12 member 6)
- SLC14A2 (solute carrier family 14 member 2)
- SLC1A1 (solute carrier family 1 member 1)
- SLC22A2 (solute carrier family 22 member 2)
- SLC22A6 (solute carrier family 22 member 6)
- SLC38A4 (solute carrier family 38 member 4)
- SLC3A1 (solute carrier family 3 member 1)
- SLC3A2 (solute carrier family 3 member 2)
- SLC6A20 (solute carrier family 6 member 20)
- SLC7A5 (solute carrier family 7 member 5)
- SLC7A6 (solute carrier family 7 member 6)
- SLC7A7 (solute carrier family 7 member 7)
- SLC7A8 (solute carrier family 7 member 8)
- SLC7A9 (solute carrier family 7 member 9)

Pathway: iminoglycinuria pathway
A condition associated with impaired renal tubular transport.
Identifier: PW:0001880
Synonyms: iminoglycinuria disease pathway
Parent terms: is a kidney disease pathway
